# spondyloepiphyseal dysplasia Kimberley type

Organism: Xenopus tropicalis
Source: Alliance of Genome Resources disease annotations
Evidence codes: IEA electronic annotation

A spondyloepiphyseal dysplasia that has material basis in heterozygous mutation in the ACAN gene on chromosome 15q26.1.

Associated genes (1):
- acan (aggrecan): implicated via orthology, IEA based on ACAN (Hsa)

Identifier: DOID:0112282
Synonyms: SEDK
Parent terms: is a autosomal dominant disease; is a spondyloepiphyseal dysplasia
